Organism: Rattus norvegicus
Source: Alliance of Genome Resources disease annotations
Evidence codes: IDA direct assay; IEA electronic annotation; IEP expression pattern; IMP mutant phenotype

Associated genes (121):
- H2ax (H2A.X variant histone): implicated, IDA PMID:21613478
- Mfn1 (mitofusin 1): marker, IEP PMID:27045873
- Abcb1b (ATP-binding cassette, sub-family B member 1B): marker, IEP PMID:15380564
- Grin2a (glutamate ionotropic receptor NMDA type subunit 2A): marker, IEP PMID:25457025; IEP PMID:25737709
- Htra2 (HtrA serine peptidase 2): marker, IEP PMID:21132459
- Mtor (mechanistic target of rapamycin kinase): implicated, IMP PMID:23724051; IDA PMID:23211629
- Mmp9 (matrix metallopeptidase 9): marker, IEP PMID:17928157
- Sstr4 (somatostatin receptor 4): marker, IEP PMID:18951627
- Tnf (tumor necrosis factor): marker, IEP PMID:20649973
- Cx3cl1 (C-X3-C motif chemokine ligand 1): implicated, IMP PMID:21481949
- Polg (DNA polymerase gamma, catalytic subunit): marker, IEP PMID:18295498
- Src (SRC proto-oncogene, non-receptor tyrosine kinase): implicated, IDA PMID:16600505
- Xrn2 (5'-3' exoribonuclease 2): marker, IEP PMID:26869208
- Erbb4 (erb-b2 receptor tyrosine kinase 4): implicated, IDA PMID:22158510
- Mir21 (microRNA 21): marker, IEP PMID:22019057 | implicated, IMP PMID:29751355
- Ccr5 (C-C motif chemokine receptor 5): marker, IEP PMID:22248156
- Nt5e (5' nucleotidase, ecto): marker, IEP PMID:16274951
- Snta1 (syntrophin, alpha 1): marker, IEP PMID:20886625
- Gsk3b (glycogen synthase kinase 3 beta): marker, IEP PMID:22761705
- Abcc2 (ATP binding cassette subfamily C member 2): marker, IEP PMID:16504477
- Gabrb3 (gamma-aminobutyric acid type A receptor subunit beta 3): marker, IEP PMID:31356824
- Bdnf (brain-derived neurotrophic factor): implicated via orthology, IEA based on BDNF (Hsa) | implicated, IMP PMID:19686240; IMP PMID:19366663
- Reln (reelin): marker, IEP PMID:17314278
- Slc8a3 (solute carrier family 8 member A3): marker, IEP PMID:15461673
- Cx3cr1 (C-X3-C motif chemokine receptor 1): implicated, IMP PMID:21481949
- Acan (aggrecan): marker, IEP PMID:22934955
- Abcc8 (ATP binding cassette subfamily C member 8): marker, IEP PMID:22050960
- Nrg1 (neuregulin 1): marker, IEP PMID:22158510
- Casp6 (caspase 6): implicated, IDA PMID:15749343
- Pafah1b1 (platelet-activating factor acetylhydrolase 1b, regulatory subunit 1): marker, IEP PMID:10398295
- Nr3c1 (nuclear receptor subfamily 3, group C, member 1): marker, IEP PMID:22050960
- Il18 (interleukin 18): implicated, IDA PMID:20674684
- Becn1 (beclin 1): marker, IEP PMID:19138675
- Il6st (interleukin 6 cytokine family signal transducer): marker, IEP PMID:14614900
- Ccl2 (C-C motif chemokine ligand 2): marker, IEP PMID:17950261
- Rela (RELA proto-oncogene, NF-kB subunit): implicated, IDA PMID:17727632
- Bid (BH3 interacting domain death agonist): marker, IEP PMID:18395616
- Socs3 (suppressor of cytokine signaling 3): marker, IEP PMID:14614901
- Plat (plasminogen activator, tissue type): implicated, IDA PMID:17040480
- Qdpr (quinoid dihydropteridine reductase): marker, IEP PMID:17366478
- Cxcl1 (C-X-C motif chemokine ligand 1): marker, IEP PMID:21535896
- Ppp1r1b (protein phosphatase 1, regulatory (inhibitor) subunit 1B): implicated, IDA PMID:25219249
- Cfl1 (cofilin 1): marker, IEP PMID:27642592
- Abat (4-aminobutyrate aminotransferase): implicated, IDA PMID:9344635
- Slc8a2 (solute carrier family 8 member A2): marker, IEP PMID:15461673
- Ogg1 (8-oxoguanine DNA glycosylase): marker, IEP PMID:18295498
- Dab1 (DAB adaptor protein 1): marker, IEP PMID:17314278
- Grin1 (glutamate ionotropic receptor NMDA type subunit 1): marker, IEP PMID:25457025
- Elavl4 (ELAV like RNA binding protein 4): marker, IEP PMID:17577668
- Slc6a8 (solute carrier family 6 member 8): marker, IEP PMID:20979657
- Prkcb (protein kinase C, beta): marker, IEP PMID:15058486
- Aqp4 (aquaporin 4): implicated, IMP PMID:20886625
- Cyp11a1 (cytochrome P450, family 11, subfamily a, polypeptide 1): marker, IEP PMID:16780839
- Casp3 (caspase 3): marker, IEP PMID:20214503
- Ptgs2 (prostaglandin-endoperoxide synthase 2): implicated, IMP PMID:20643531
- Pgf (placental growth factor): marker, IEP PMID:22079325
- Tfam (transcription factor A, mitochondrial): marker, IEP PMID:21854834
- Bcl2l2 (Bcl2-like 2): marker, IEP PMID:15036620
- Bcl2 (BCL2, apoptosis regulator): marker, IEP PMID:18076646 | implicated, IDA PMID:22842798
- Il1b (interleukin 1 beta): implicated, IDA PMID:22960129 | marker, IEP PMID:14678765
- Grik1 (glutamate ionotropic receptor kainate type subunit 1): implicated, IDA PMID:12724156
- Alad (aminolevulinate dehydratase): marker, IEP PMID:20026167
- Sod2 (superoxide dismutase 2): marker, IEP PMID:25333348
- Rgs4 (regulator of G-protein signaling 4): marker, IEP PMID:19126440
- Kcnk3 (potassium two pore domain channel subfamily K member 3): marker, IEP PMID:18671295
- Cnr1 (cannabinoid receptor 1): marker, IEP PMID:19368833
- Ccnd1 (cyclin D1): implicated, IDA PMID:24051278
- Adam10 (ADAM metallopeptidase domain 10): marker, IEP PMID:15950787
- Casp2 (caspase 2): marker, IEP PMID:17627033
- Ptger2 (prostaglandin E receptor 2): implicated, IMP PMID:25656476
- Casp8 (caspase 8): marker, IEP PMID:15036620
- Hsd11b1 (hydroxysteroid 11-beta dehydrogenase 1): marker, IEP PMID:22050960
- Adam9 (ADAM metallopeptidase domain 9): marker, IEP PMID:15950787
- Ccl3 (C-C motif chemokine ligand 3): marker, IEP PMID:22248156
- Plau (plasminogen activator, urokinase): implicated, IDA PMID:17040480 | marker, IEP PMID:19527776
- Ccl4 (C-C motif chemokine ligand 4): marker, IEP PMID:21731074
- Aqp1 (aquaporin 1): marker, IEP PMID:19619613
- Ank3 (ankyrin 3): marker, IEP PMID:19306853
- Gria1 (glutamate ionotropic receptor AMPA type subunit 1): marker, IEP PMID:25457025; IEP PMID:19914343
- Crp (C-reactive protein): marker, IEP PMID:23398413
- Kcnj11 (potassium inwardly-rectifying channel, subfamily J, member 11): marker, IEP PMID:22050960
- Grin2b (glutamate ionotropic receptor NMDA type subunit 2B): marker, IEP PMID:25737709
- Pafah1b2 (platelet-activating factor acetylhydrolase 1b, catalytic subunit 2): marker, IEP PMID:10398295
- Prox1 (prospero homeobox 1): marker, IEP PMID:17042797
- Ghsr (growth hormone secretagogue receptor): marker, IEP PMID:23129314
- Osbpl2 (oxysterol binding protein-like 2): marker, IEP PMID:33132826
- Ascl1 (achaete-scute family bHLH transcription factor 1): marker, IEP PMID:11564418
- Kcnc4 (potassium voltage-gated channel subfamily C member 4): marker, IEP PMID:17942314; IEP PMID:20971086
- Ntf3 (neurotrophin 3): marker, IEP PMID:22019057
- Plaur (plasminogen activator, urokinase receptor): marker, IEP PMID:19527776
- Dmd (dystrophin): marker, IEP PMID:20886625
- Slc8a1 (solute carrier family 8 member A1): marker, IEP PMID:15461673
- Pcp4 (Purkinje cell protein 4): marker, IEP PMID:20505763
- Nqo1 (NAD(P)H quinone dehydrogenase 1): marker, IEP PMID:28386312
- Cxcl12 (C-X-C motif chemokine ligand 12): marker, IEP PMID:19054393
- Olig2 (oligodendrocyte transcription factor 2): marker, IEP PMID:31415741
- Idh2 (isocitrate dehydrogenase (NADP(+)) 2): implicated, IDA PMID:29778462
- Hcn1 (hyperpolarization-activated cyclic nucleotide-gated potassium channel 1): marker, IEP PMID:21976514
- Ptk2b (protein tyrosine kinase 2 beta): marker, IEP PMID:16600505
- Apod (apolipoprotein D): marker, IEP PMID:10372566
- Gria2 (glutamate ionotropic receptor AMPA type subunit 2): marker, IEP PMID:25457025
- Aif1 (allograft inflammatory factor 1): marker, IEP PMID:17178407
- Grn (granulin precursor): marker, IEP PMID:23887054
- Ptprz1 (protein tyrosine phosphatase, receptor type Z1): marker, IEP PMID:10582521
- Bax (BCL2 associated X, apoptosis regulator): marker, IEP PMID:22849356
- Atm (ATM serine/threonine kinase): marker, IEP PMID:11852039
- Hrh3 (histamine receptor H3): marker, IEP PMID:16137576
- Ncf2 (neutrophil cytosolic factor 2): implicated, IDA PMID:15606902
- Hmox1 (heme oxygenase 1): marker, IEP PMID:20971094
- Nefh (neurofilament heavy chain): marker via orthology, IEA based on NEFH (Hsa)
- Gjb6 (gap junction protein, beta 6): marker, IEP PMID:12359154
- Nlgn2 (neuroligin 2): marker, IEP PMID:22539981
- Apex1 (apurinic/apyrimidinic endodeoxyribonuclease 1): marker, IEP PMID:11852039
- Dpysl2 (dihydropyrimidinase-like 2): marker, IEP PMID:22761705
- Bcl2l1 (Bcl2-like 1): marker, IEP PMID:24051278
- Hspa1a (heat shock protein family A (Hsp70) member 1A): marker via orthology, IEA based on HSPA1A (Hsa)
- Abcg2 (ATP binding cassette subfamily G member 2): marker, IEP PMID:16190927
- Npy (neuropeptide Y): marker, IEP PMID:19270346
- Ckmt1 (creatine kinase, mitochondrial 1): marker, IEP PMID:20979657
- Mef2c (myocyte enhancer factor 2C): marker, IEP PMID:18949272
- Nlgn1 (neuroligin 1): marker, IEP PMID:22539981

Disease: status epilepticus
A prolonged seizure or seizures repeated frequently enough to prevent recovery between episodes occurring over a period of 20-30 minutes. The most common subtype is generalized tonic-clonic status epilepticus, a potentially fatal condition associated with neuronal injury and respiratory and metabolic dysfunction. Nonconvulsive forms include petit mal status and complex partial status, which may manifest as behavioral disturbances. Simple partial status epilepticus consists of persistent motor, sensory, or autonomic seizures that do not impair cognition (see also EPILEPSIA PARTIALIS CONTINUA). Subclinical status epilepticus generally refers to seizures occurring in an unresponsive or comatose individual in the absence of overt signs of seizure activity. (From N Engl J Med 1998 Apr 2;338(14):970-6; Neurologia 1997 Dec;12 Suppl 6:25-30)
Identifier: DOID:1824
Synonyms: absence status; Complex Partial Status Epilepticus; Electrographic Status Epilepticus; Generalized Convulsive Status Epilepticus; Generalized Status Epilepticus; grand mal status
Parent terms: is a epilepsy
